Disease: cholestasis
Species: Danio rerio
Database: Alliance of Genome Resources disease annotations
Description: A bile duct disease that is characterized by where bile cannot flow from the liver to the duodenum.
Identifier: DOID:13580
Synonyms: bile duct obstruction; bile duct obstructions; bile occlusion; Biliary Stases; biliary stasis; cholestases
Parent terms: is a bile duct disease
Child terms with annotated genes: congenital bile acid synthesis defect (5); ARC syndrome (2); GRACILE syndrome (1); COACH syndrome (3); obstructive jaundice (32); biliary atresia (25); extrahepatic cholestasis (17); intrahepatic cholestasis (127)
Evidence codes: IEA electronic annotation; TAS traceable author statement

Associated genes (52):
- abcb11b (ATP binding cassette subfamily B member 11b): implicated via orthology, IEA based on Abcb11 (Rno)
- abcb4 (ATP binding cassette subfamily B member 4): implicated via orthology, IEA based on ABCB4 (Hsa), Abcb4 (Mmu)
- abcc2 (ATP binding cassette subfamily C member 2): marker via orthology, IEA based on ABCC2 (Hsa) | implicated via orthology, IEA based on Abcc2 (Rno)
- abcc3 (ATP-binding cassette, sub-family C (CFTR/MRP), member 3): marker via orthology, IEA based on Abcc3 (Rno)
- abcc4 (ATP binding cassette subfamily C member 4 (PEL blood group)): marker via orthology, IEA based on Abcc4 (Rno)
- abcg5 (ATP binding cassette subfamily G member 5): marker via orthology, IEA based on Abcg5 (Rno)
- abcg8 (ATP binding cassette subfamily G member 8): marker via orthology, IEA based on Abcg8 (Rno)
- adh5 (alcohol dehydrogenase 5): marker via orthology, IEA based on Adh5 (Rno)
- aldh1l1 (aldehyde dehydrogenase 1 family, member L1): marker via orthology, IEA based on Aldh1l1 (Rno)
- apoea (apolipoprotein Ea): marker via orthology, IEA based on APOE (Hsa)
- apoeb (apolipoprotein Eb): marker via orthology, IEA based on APOE (Hsa)
- bmal1a (basic helix-loop-helix ARNT like 1a): marker via orthology, IEA based on Bmal1 (Rno)
- bmal1b (basic helix-loop-helix ARNT like 1b): marker via orthology, IEA based on Bmal1 (Rno)
- cat (catalase): implicated via orthology, IEA based on Cat (Rno)
- cd44b (CD44 molecule (IN blood group) b): marker via orthology, IEA based on Cd44 (Rno)
- cftr (CF transmembrane conductance regulator): marker via orthology, IEA based on Cftr (Rno)
- clocka (clock circadian regulator a): marker via orthology, IEA based on Clock (Rno)
- clockb (clock circadian regulator b): marker via orthology, IEA based on Clock (Rno)
- col1a1a (collagen, type I, alpha 1a): marker via orthology, IEA based on Col1a1 (Rno)
- col1a1b (collagen, type I, alpha 1b): marker via orthology, IEA based on Col1a1 (Rno)
- cp (ceruloplasmin): marker via orthology, IEA based on CP (Hsa)
- cyp3a65 (cytochrome P450, family 3, subfamily A, polypeptide 65): marker via orthology, IEA based on Cyp3a2 (Rno), Cyp3a23-3a1 (Rno)
- cyp3c1 (cytochrome P450, family 3, subfamily c, polypeptide 1): marker via orthology, IEA based on Cyp3a2 (Rno), Cyp3a23-3a1 (Rno)
- cyp3c3 (cytochrome P450, family 3, subfamily c, polypeptide 3): marker via orthology, IEA based on Cyp3a2 (Rno), Cyp3a23-3a1 (Rno)
- cyp3c4 (cytochrome P450, family 3, subfamily C, polypeptide 4): marker via orthology, IEA based on Cyp3a2 (Rno), Cyp3a23-3a1 (Rno)
- eng (endoglin): marker via orthology, IEA based on Eng (Rno)
- g6pd (glucose-6-phosphate dehydrogenase): marker via orthology, IEA based on G6pd (Rno)
- gstm.1 (glutathione S-transferase mu, tandem duplicate 1): implicated via orthology, IEA based on Gstm1 (Rno)
- gstm.2 (glutathione S-transferase mu tandem duplicate 2): implicated via orthology, IEA based on Gstm1 (Rno)
- gstp1.1 (glutathione S-transferase pi 1.1): marker via orthology, IEA based on Gstp1 (Rno)
- gstp1.2 (glutathione S-transferase pi 1.2): marker via orthology, IEA based on Gstp1 (Rno)
- hp (haptoglobin): marker via orthology, IEA based on Hp (Rno)
- id1 (inhibitor of DNA binding 1, HLH protein): marker via orthology, IEA based on Id1 (Rno)
- igf1 (insulin like growth factor 1): marker via orthology, IEA based on Igf1 (Rno)
- maoa (monoamine oxidase a): marker via orthology, IEA based on Maob (Rno)
- mmp2 (matrix metallopeptidase 2): marker via orthology, IEA based on Mmp2 (Rno)
- nr1h4 (nuclear receptor subfamily 1, group H, member 4): marker via orthology, IEA based on Nr1h4 (Rno)
- nr1i2 (nuclear receptor subfamily 1, group I, member 2): marker via orthology, IEA based on Nr1i2 (Rno)
- pdgfba (platelet derived growth factor subunit Ba): marker via orthology, IEA based on Pdgfb (Rno)
- pdgfbb (platelet derived growth factor subunit Bb): marker via orthology, IEA based on Pdgfb (Rno)
- prkaa1 (protein kinase, AMP-activated, alpha 1 catalytic subunit): marker via orthology, IEA based on Prkaa1 (Rno)
- pygma (phosphorylase, glycogen, muscle A): implicated via orthology, IEA based on Pygm (Rno)
- pygmb (phosphorylase, glycogen, muscle b): implicated via orthology, IEA based on Pygm (Rno)
- slc10a1 (solute carrier family 10 member 1): marker via orthology, IEA based on Slc10a1 (Rno)
- slco1d1 (solute carrier organic anion transporter family, member 1D1): marker via orthology, IEA based on Slco1b2 (Rno)
- slco1f2 (solute carrier organic anion transporter family, member 1F2): marker via orthology, IEA based on Slco1b2 (Rno)
- tjp1a (tight junction protein 1a): marker via orthology, IEA based on Tjp1 (Rno)
- tjp1b (tight junction protein 1b): marker via orthology, IEA based on Tjp1 (Rno)
- unc45a (unc-45 myosin chaperone A): implicated via orthology, IEA based on UNC45A (Hsa)
- utp4 (UTP4 small subunit processome component): implicated via orthology, IEA based on UTP4 (Hsa)
- vps18 (VPS18 core subunit of CORVET and HOPS complexes): implicated, TAS (hi2499aTg) PMID:16000385
- vps33b (VPS33B late endosome and lysosome associated): implicated via orthology, IEA based on VPS33B (Hsa)

Further genes annotated to more specific terms (190):
abca1a abca1b abcb11a abcd3a abcd3b add2 add3a adipoqa adipoqb admb agt alp3 alpi.1 alpi.2 amacr ank1a ank1b atp8b1 bcs1l ca2 cahz cc2d2a ccl35.1 ccl35.2 ccl38.1
ccl38.6 ccn2a cd28 cd68 cdkn1a cfh cfhl1 cfhl2 cpeb1a cpeb1b cpeb4a cpeb4b crhb cxcl8a cxcl8b.1 cxcl8b.3 cyp7b1 cyp8b1.1 cyp8b1.2 dag1 dnase1 dre-mir-21-1 dre-mir-21-2 entpd2a.1 entpd2a.2
entpd2b fas foxp3a foxp3b ggt1a ggt1b gjb1a gjb8 gli2a gli2b gpt hamp hdac3 hhip hmgb1a hmgb1b hmgcs1 hmox1a hnf1a hsd3b7 icam3 ifng1 ifng1r ifnlr1 il10
il10ra il12a il12rb1 il17a/f1 il17a/f3 il1b il6 irf5 jag1a jag1b jak2a jak2b klf1 krt18a.1 krt18a.2 krt18b lbr lepa lepb lepr lgals2a map3k14a mhc2daa mhc2dga mir223
mmp13b mmp30 mmp9 msna muc2.1 myo5b nfe2l2a nos2a nos2b notch2 nr0b2b nr3c1 nup62l pcna pde5ab pdgfrb ppargc1a pskh1 ptena ptenb ptn rela ren rhoaa rhoab
rhoac rhoca rhocb rock2a rpgrip1l rps6kb1a rps6kb1b sele sema7a setd7 shha shhb si:busm1-194e12.8 si:ch211-217a12.1 si:ch73-236c18.3 si:ch73-59p9.2 si:dkey-222h21.12 slc22a2 slc25a12 slc25a18 slc25a55a slc25a55b slc4a10a slc4a10b slc4a11
slc4a1a slc4a1b slc4a2a slc4a2b slc4a3 slc4a4a slc4a4b slc4a5a slc4a5b slc4a7 slc51a slco1c1 slco1e1 sod2 sox17 spint1a spint1b spint2 spp1 sptb stat4 tgfb1a tgfb1b tjp2a tjp2b
tlr9 tmem67 tnfa tnfb ucp2 usp53b vdra vdrb vegfaa vegfab vipas39 zc3h12ab zfyve19 zgc:123107 zmp:0000001127
